# TMEM214

Organism: Homo sapiens
Source: Enrichr library BioPlex 2017
Set type: proteins that physically interact with the named protein or belong to its complex
Resource: http://bioplex.hms.harvard.edu/

Genes (27):
ADPGK ARSG ASGR2 CCDC107 CSGALNACT1 CSGALNACT2 DLK1 DPEP1 FAM234B GPC1 HLA-DQA1 HMOX2 HS3ST2 KIR3DL2 LYPD3 LYPD6 MPPE1 OPCML PTPRN RUSF1 SEMA7A STS TLR1 TLR2 TNFRSF10B
UPK1A ZACN
